Gene list: RYR1
Species: Homo sapiens
Database: Harmonizome dataset Pathway Commons Protein-Protein Interactions
Description: ryanodine receptor 1 (skeletal). This gene encodes a ryanodine receptor found in skeletal muscle. The encoded protein functions as a calcium release channel in the sarcoplasmic reticulum but also serves to connect the sarcoplasmic reticulum and transverse tubule. Mutations in this gene are associated with malignant hyperthermia susceptibility, central core disease, and minicore myopathy with external ophthalmoplegia. Alternatively spliced transcripts encoding different isoforms have been described. [provided by RefSeq, Jul 2008] (NCBI Entrez Gene Database, 6261)
Link: http://www.ncbi.nlm.nih.gov/gene/6261
Set type: interacting protein
Association: protein-protein associations from low-throughput or high-throughput protein-protein interaction data
Measurement: association by data aggregation

Genes (129):
- TNNI3 (troponin I3, cardiac type)
- FN1 (fibronectin 1)
- PPFIA3 (PPFI scaffold protein A3)
- STX1A (syntaxin 1A)
- PPP3CB (protein phosphatase 3 catalytic subunit beta)
- VAMP2 (vesicle associated membrane protein 2)
- FKBP1A (FKBP prolyl isomerase 1A)
- NFATC3 (nuclear factor of activated T cells 3)
- RASGRF2 (Ras protein specific guanine nucleotide releasing factor 2)
- GRB2 (growth factor receptor bound protein 2)
- STXBP1 (syntaxin binding protein 1)
- SYT5 (synaptotagmin 5)
- VCL (vinculin)
- RASGRP1 (RAS guanyl releasing protein 1)
- RHO (rhodopsin)
- ACTN2 (actinin alpha 2)
- IGKC (immunoglobulin kappa constant)
- S100A1 (S100 calcium binding protein A1)
- PPP2CA (protein phosphatase 2 catalytic subunit alpha)
- SLC17A7 (solute carrier family 17 member 7)
- CALD1 (caldesmon 1)
- PRKCD (protein kinase C delta)
- DMD (dystrophin)
- CACNA1S (calcium voltage-gated channel subunit alpha1 S)
- PYGM (glycogen phosphorylase, muscle associated)
- PPP1CA (protein phosphatase 1 catalytic subunit alpha)
- APOA1 (apolipoprotein A1)
- HOMER3 (homer scaffold protein 3)
- SERPIND1 (serpin family D member 1)
- UNC13B (unc-13 homolog B)
- NFATC1 (nuclear factor of activated T cells 1)
- RYR2 (ryanodine receptor 2)
- PPFIA2 (PPFI scaffold protein A2)
- PLA2G4A (phospholipase A2 group IVA)
- TPM4 (tropomyosin 4)
- TPM2 (tropomyosin 2)
- TNNC2 (troponin C2, fast skeletal type)
- PPP3CA (protein phosphatase 3 catalytic subunit alpha)
- SNAP25 (synaptosome associated protein 25)
- PRKCA (protein kinase C alpha)
- GRIN2D (glutamate ionotropic receptor NMDA type subunit 2D)
- MYL3 (myosin light chain 3)
- GRIN2C (glutamate ionotropic receptor NMDA type subunit 2C)
- MYBPC3 (myosin binding protein C3)
- ACTN3 (actinin alpha 3)
- CAMK2D (calcium/calmodulin dependent protein kinase II delta)
- TTN (titin)
- MYL2 (myosin light chain 2)
- PDE4D (phosphodiesterase 4D)
- NEB (nebulin)
- RASGRF1 (Ras protein specific guanine nucleotide releasing factor 1)
- ACTG2 (actin gamma 2, smooth muscle)
- PRKACA (protein kinase cAMP-activated catalytic subunit alpha)
- MYL6B (myosin light chain 6B)
- TNNI1 (troponin I1, slow skeletal type)
- TTR (transthyretin)
- SYT1 (synaptotagmin 1)
- ITGA1 (integrin subunit alpha 1)
- ACTA2 (actin alpha 2, smooth muscle)
- TLN1 (talin 1)
- PRKCZ (protein kinase C zeta)
- NFATC2 (nuclear factor of activated T cells 2)
- HOMER2 (homer scaffold protein 2)
- CPLX1 (complexin 1)
- GRIN2A (glutamate ionotropic receptor NMDA type subunit 2A)
- PXN (paxillin)
- RAB3A (RAB3A, member RAS oncogene family)
- MYH8 (myosin heavy chain 8)
- TNNT2 (troponin T2, cardiac type)
- MYBPC2 (myosin binding protein C2)
- RASGRP4 (RAS guanyl releasing protein 4)
- TMOD1 (tropomodulin 1)
- MYH11 (myosin heavy chain 11)
- VIM (vimentin)
- MYL6 (myosin light chain 6)
- PDLIM3 (PDZ and LIM domain 3)
- PYGB (glycogen phosphorylase B)
- ITGB5 (integrin subunit beta 5)
- NCK1 (NCK adaptor protein 1)
- TNNI2 (troponin I2, fast skeletal type)
- PYGL (glycogen phosphorylase L)
- CAMK2B (calcium/calmodulin dependent protein kinase II beta)
- TNNC1 (troponin C1, slow skeletal and cardiac type)
- RIMS1 (regulating synaptic membrane exocytosis 1)
- CAMK2G (calcium/calmodulin dependent protein kinase II gamma)
- UBC (ubiquitin C)
- KRT72 (keratin 72)
- SORBS3 (sorbin and SH3 domain containing 3)
- TF (transferrin)
- PRKCB (protein kinase C beta)
- CNGB1 (cyclic nucleotide gated channel subunit beta 1)
- LMOD1 (leiomodin 1)
- PPP3R1 (protein phosphatase 3 regulatory subunit B, alpha)
- MYL9 (myosin light chain 9)
- DES (desmin)
- MYH3 (myosin heavy chain 3)
- CAMK2A (calcium/calmodulin dependent protein kinase II alpha)
- MYBPC1 (myosin binding protein C1)
- AKAP9 (A-kinase anchoring protein 9)
- PLCG1 (phospholipase C gamma 1)
- GRIN2B (glutamate ionotropic receptor NMDA type subunit 2B)
- TPM3 (tropomyosin 3)
- HOMER1 (homer scaffold protein 1)
- ALB (albumin)
- PPFIA4 (PPFI scaffold protein A4)
- TCAP (titin-cap)
- CNGA1 (cyclic nucleotide gated channel subunit alpha 1)
- MYL4 (myosin light chain 4)
- NEFL (neurofilament light chain)
- MYL1 (myosin light chain 1)
- MYOM2 (myomesin 2)
- TULP3 (TUB like protein 3)
- PRKG1 (protein kinase cGMP-dependent 1)
- CALM1 (calmodulin 1)
- TPM1 (tropomyosin 1)
- TNNT3 (troponin T3, fast skeletal type)
- DLG4 (discs large MAGUK scaffold protein 4)
- IGHG1 (immunoglobulin heavy constant gamma 1 (G1m marker))
- MYH6 (myosin heavy chain 6)
- TSPOAP1 (TSPO associated protein 1)
- GRIN1 (glutamate ionotropic receptor NMDA type subunit 1)
- UPF1 (UPF1 RNA helicase and ATPase)
- MYL12B (myosin light chain 12B)
- TRDN (triadin)
- SETX (senataxin)
- PPFIA1 (PPFI scaffold protein A1)
- RASGRP2 (RAS guanyl releasing protein 2)
- TNNT1 (troponin T1, slow skeletal type)
- SORBS1 (sorbin and SH3 domain containing 1)
